# Stem cell, Pylorus, Intestinal cancer

Organism: Mus musculus
Source: CellMarker 2.0
Tissue: Pylorus
Condition: Intestinal cancer

Marker genes (3):
- Aqp5 (aquaporin 5): experiment (PMID 32025032)
- Lgr5 (leucine rich repeat containing G protein coupled receptor 5): experiment (PMID 32025032)
- Smoc2 (SPARC related modular calcium binding 2): experiment (PMID 32025032)

Cell Ontology: CL:0000034
Papers: AQP5 enriches for stem cells and cancer origins in the distal stomach. Nature 2020 (PMID 32025032)
